Organism: Homo sapiens
Source: Harmonizome dataset Sanger Dependency Map Cancer Cell Line Proteomics
Set type: cell line
Association: gene-cell line associations by differential expression of genes across cell lines
Measurement: protein expression by mass spectrometry

Higher abundance (100):
- ACP5 (acid phosphatase 5, tartrate resistant)
- ACSL1 (acyl-CoA synthetase long chain family member 1)
- AGPAT5 (1-acylglycerol-3-phosphate O-acyltransferase 5)
- AIFM1 (apoptosis inducing factor mitochondria associated 1)
- ANXA5 (annexin A5)
- APOO (apolipoprotein O)
- ARMCX3 (armadillo repeat containing X-linked 3)
- ARSA (arylsulfatase A)
- ARSB (arylsulfatase B)
- ASAH1 (N-acylsphingosine amidohydrolase 1)
- ASB9 (ankyrin repeat and SOCS box containing 9)
- ATOX1 (antioxidant 1 copper chaperone)
- ATP6V1A (ATPase H+ transporting V1 subunit A)
- ATP6V1B2 (ATPase H+ transporting V1 subunit B2)
- ATP6V1D (ATPase H+ transporting V1 subunit D)
- ATP6V1E1 (ATPase H+ transporting V1 subunit E1)
- ATP6V1G1 (ATPase H+ transporting V1 subunit G1)
- ATP6V1H (ATPase H+ transporting V1 subunit H)
- CBR1 (carbonyl reductase 1)
- CCDC93 (CCC complex scaffolding subunit CCDC93)
- CDH26 (cadherin 26)
- CLCN7 (Cl-/H+ antiporter 7)
- CMPK2 (cytidine/uridine monophosphate kinase 2)
- CNPY2 (canopy FGF signaling regulator 2)
- CNTRL (centriolin)
- CPQ (carboxypeptidase Q)
- CSTB (cystatin B)
- CTSA (cathepsin A)
- CTSB (cathepsin B)
- CTSD (cathepsin D)
- CYCS (cytochrome c, somatic)
- DPP7 (dipeptidyl peptidase 7)
- EEA1 (early endosome antigen 1)
- FAH (fumarylacetoacetate hydrolase)
- FBXO22 (F-box protein 22)
- FDFT1 (farnesyl-diphosphate farnesyltransferase 1)
- GBA1 (glucosylceramidase beta 1)
- GLA (galactosidase alpha)
- GLMP (glycosylated lysosomal membrane protein)
- GM2A (ganglioside GM2 activator)
- GNS (glucosamine (N-acetyl)-6-sulfatase)
- GPNMB (glycoprotein nmb)
- IDH3G (isocitrate dehydrogenase (NAD(+)) 3 non-catalytic subunit gamma)
- IFIT3 (interferon induced protein with tetratricopeptide repeats 3)
- IGSF8 (immunoglobulin superfamily member 8)
- INTS12 (integrator complex subunit 12)
- LAMP2 (lysosome associated membrane protein 2)
- LAMTOR1 (late endosomal/lysosomal adaptor, MAPK and MTOR activator 1)
- LAMTOR2 (late endosomal/lysosomal adaptor, MAPK and MTOR activator 2)
- LAMTOR3 (late endosomal/lysosomal adaptor, MAPK and MTOR activator 3)
- LAMTOR5 (late endosomal/lysosomal adaptor, MAPK and MTOR activator 5)
- LOC105377329 (uncharacterized LOC105377329)
- MAGED2 (MAGE family member D2)
- MAN2B1 (mannosidase alpha class 2B member 1)
- METTL9 (methyltransferase 9, His-X-His N1(pi)-histidine)
- MSRB2 (methionine sulfoxide reductase B2)
- MX1 (MX dynamin like GTPase 1)
- MYH10 (myosin heavy chain 10)
- MYO5A (myosin VA)
- NUDT4 (nudix hydrolase 4)
- OAS3 (2'-5'-oligoadenylate synthetase 3)
- PDHA1 (pyruvate dehydrogenase E1 subunit alpha 1)
- PIR (pirin)
- PKP1 (plakophilin 1)
- PLBD2 (phospholipase B domain containing 2)
- PML (PML nuclear body scaffold)
- POFUT1 (protein O-fucosyltransferase 1)
- PPP2CB (protein phosphatase 2 catalytic subunit beta)
- PPTC7 (protein phosphatase targeting COQ7)
- PRCP (prolylcarboxypeptidase)
- PTTG1IP (PTTG1 interacting protein)
- QDPR (quinoid dihydropteridine reductase)
- RAB27A (RAB27A, member RAS oncogene family)
- RAB7A (RAB7A, member RAS oncogene family)
- RBMXL1 (RBMX like 1)
- RCN2 (reticulocalbin 2)
- RNPC3 (RNA binding region (RNP1, RRM) containing 3)
- SAMHD1 (SAM and HD domain containing deoxynucleoside triphosphate triphosphohydrolase 1)
- SCARB1 (scavenger receptor class B member 1)
- SCARB2 (scavenger receptor class B member 2)
- SCPEP1 (serine carboxypeptidase 1)
- SDCBP (syndecan binding protein)
- SH2D3C (SH2 domain containing 3C)
- SLC12A9 (solute carrier family 12 member 9)
- SLC1A4 (solute carrier family 1 member 4)
- SLC67A1 (solute carrier family 67 member 1)
- SNX6 (sorting nexin 6)
- SOAT1 (sterol O-acyltransferase 1)
- SP100 (SP100 nuclear body protein)
- STAT1 (signal transducer and activator of transcription 1)
- STX3 (syntaxin 3)
- STX7 (syntaxin 7)
- STXBP1 (syntaxin binding protein 1)
- TMEM192 (transmembrane protein 192)
- TOLLIP (toll interacting protein)
- TOM1L2 (target of myb1 like 2 membrane trafficking protein)
- TPP1 (tripeptidyl peptidase 1)
- WDR26 (WD repeat domain 26)
- WDR91 (WD repeat domain 91)
- ZNF687 (zinc finger protein 687)

Lower abundance (98):
ACBD6, AFP, AK6, APOL4, ARB2A, ATAD2, BIRC6, C1D, CALCA, CBX5, CENPH, CHD7, CHMP4BP1, CKS2, DAPK1, DEK, DENND2A, DHX57, DNPH1, EDC4, EFNB3, ENTPD1, EXOSC3, EZR, FABP5,
FBLN1, FKBP5, GLUL, GRB2, HAUS1, HAUS6, HCLS1, HEATR3, HLA-DRB4, HMGN4, IGDCC4, IRAK2, ITPRIP, JUNB, KDM1B, KIF1B, KIF20A, LARP1B, LMO7, LPCAT4, MAN1A2, MAP2K7, MCL1, MDC1, MGAT2,
NEDD1, NGFR, NIPBL, NLE1, PBX3, PCDHB4, PLCG2, PLS1, PNMA2, PNP, PODXL2, PTX3, PXMP2, RAB39A, RBSN, REPS1, RNF168, RSL24D1, RTN1, S100A6, SAMD4B, SCEL, SCGN, SF3A2, SLC6A6,
SMC4, SMTN, SNAPC4, SRMS, STAU2, SYNGR1, TAF9B, TFAM, TFAP2C, TICRR, TIMM17B, TP53I3, TSC1, TTI2, UBE2G1, UBE2R2, VWA5A, WDHD1, WTAP, YIPF1, YY1, ZC3H6, ZWILCH

Gene set: COLO-783
cell line derived from Melanoma Metastasis (Cell Model Passports, SIDM00955)
Link: https://cellmodelpassports.sanger.ac.uk/passports/SIDM00955
